Organism: Rattus norvegicus
Source: Gene Ontology annotations
Aspect: biological process
Evidence codes: IEA electronic annotation; ISO sequence orthology

Genes annotated directly (2):
- Dtymk (deoxythymidylate kinase): acts upstream of or within, ISO
- Pnp (purine nucleoside phosphorylase): involved in, ISO

Genes annotated directly: involved in, IEA (8):
- Nmnat1
- Nmnat3
- Prps1 (phosphoribosyl pyrophosphate synthetase 1)
- Prps1l1 (phosphoribosyl pyrophosphate synthetase 1-like 1)
- Prps1l3 (phosphoribosyl pyrophosphate synthetase 1-like 3)
- Prps2 (phosphoribosyl pyrophosphate synthetase 2)
- Prpsap1 (phosphoribosyl pyrophosphate synthetase-associated protein 1)
- Prpsap2 (phosphoribosyl pyrophosphate synthetase-associated protein 2)

Further genes annotated to more specific terms (164):
Atp5mgl3, Guk1, Kars1, ENSRNOG00000066253, Upp2, Ptger2, Ak3, Nppb, Papss2, Slc25a51l1, Adcy2, Adss1, Gucy1b1, Rfk, Umps, Rrm1, Nadsyn1, Naprt, Adcy8, Idh2, Adcyap1r1, Gucy2e, Gucy1a2, Gucy1a1, Adcy9,
LOC100361879, LOC120097069, Fam3a, Atp5f1c, Atp5mc2l2, Gucy2c, Sdha, Nme7, Dck, Cox6b2, Adcy7, Gucy2d, Gmps, Ntsr1, Slc25a51, Mapk1, Nppc, Nmnat2, ENSRNOG00000062879, Adcy10, LOC120094262, Atp5pd, Atp5pf, Ampd3, Ldhc,
Slc25a52, Ak2, Letmd1, mt-Atp8, Adcy3, Ptger4, Nmrk1, Uprt, Atp5pb, Ak1, Ak9, Rrm2, Adcyap1, mt-Atp6, Adsl, Atp5f1e, Ido2, G6pd, Cmpk2, Mthfd1-ps1, Nppa, Ido1, Tgfb1, Aldoa, Nme1,
Nmrk2, Shmt1, Uck2, Atp5mc3, Gucy1b2, Hprt1, Slc25a13, Dut, Cox11, Cad, Atp5mc2l1, Cdadc1, Atic, Cmpk1, Haao, Tbpl1, Ctps2, Aprt, Atp5po, Nme4, Cda, Taf3, Sdhb, Adcy1, Aspdh,
Ctps1, Cartpt, Mims2, Ak4, Adcy5, Atp5mc1l1, Upp1, Gars1, Npr1, Tyms, Paics, Atp5mf, Nme5, Qprt, Ampd1, Adcy4, Nme6, Atp5mc2, Uck1, Sdhc, Ppat, Mthfd1, Ada, Atp5me, Gucy2f,
Pfas, Nampt, Atp5mc1, Afmid, Atp5f1d, Atp5f1a, Npr2, Adcy6, Adk, Dguok, Gucy2g, Rfk-ps3, Ampd2, Ptger3, Dhodh, Papss1, Impdh2, Dctd, Uckl1, Kmo, Flad1, Slc4a7, Nme3, Rrm2b, Kynu,
Atp5mg, Nme2, Nadk, Lipa, Sdhd, Atp5f1b, Bcl2l13, Ednrb, Gart, Impdh1, Tk2, Stoml2, Nudt2, Adss2

GO term: nucleotide biosynthetic process
The chemical reactions and pathways resulting in the formation of nucleotides, any nucleoside that is esterified with (ortho)phosphate or an oligophosphate at any hydroxyl group on the glycose moiety; may be mono-, di- or triphosphate; this definition includes cyclic-nucleotides (nucleoside cyclic phosphates).
Identifier: GO:0009165
Synonyms: nucleotide anabolism; nucleotide biosynthesis; nucleotide formation; nucleotide synthesis
Parent terms: is a nucleotide metabolic process; is a nucleoside phosphate biosynthetic process
Child terms with annotated genes: purine nucleotide biosynthetic process (143); pyrimidine nucleotide biosynthetic process (34); cyclic nucleotide biosynthetic process (32); ribonucleotide biosynthetic process (131); 2'-deoxyribonucleotide biosynthetic process (18); diadenosine polyphosphate biosynthetic process (3); pyridine nucleotide biosynthetic process (23); nucleotide salvage (32); nucleoside monophosphate phosphorylation (1); flavin adenine dinucleotide biosynthetic process (1)
